SARS-CoV-2 modulates autophagy
Homo sapiens, Harmonizome dataset Reactome Pathways 2024

Link: https://reactome.org/PathwayBrowser/#/R-HSA-9754560
Set type: pathway
Association: protein-pathway associations from curated pathways
Measurement: association by literature curation

Genes (11):
MAP1LC3B TUFM UVRAG VPS11 VPS16 VPS18 VPS33A VPS33B VPS39 VPS41 VPS45
